regulation of NLRP3 inflammasome complex assembly
Homo sapiens, Gene Ontology annotations

Any process that modulates the frequency, rate or extent of NLRP3 inflammasome complex assembly.

Identifier: GO:1900225
Synonyms: regulation of NALP3 inflammasome complex assembly
Parent terms: is a regulation of protein-containing complex assembly; part of regulation of inflammasome-mediated signaling pathway
Regulates: regulates NLRP3 inflammasome complex assembly
Child terms with annotated genes: negative regulation of NLRP3 inflammasome complex assembly (19); positive regulation of NLRP3 inflammasome complex assembly (32)
Aspect: biological process
Evidence codes: IEA electronic annotation; ISS sequence or structural similarity

Genes annotated directly (2):
- KCNK13 (potassium two pore domain channel subfamily K member 13): involved in, ISS; IEA
- EIF2AK2 (eukaryotic translation initiation factor 2 alpha kinase 2): involved in, ISS; IEA

Further genes annotated to more specific terms (51):
- ABHD17A (abhydrolase domain containing 17A, depalmitoylase)
- ABHD8 (abhydrolase domain containing 8)
- ADCY7 (adenylate cyclase 7)
- BRCC3 (BRCA1/BRCA2-containing complex subunit 3)
- BTK (Bruton tyrosine kinase)
- CARD8 (caspase recruitment domain family member 8)
- CASP1 (caspase 1)
- CASR (calcium sensing receptor)
- CD36 (CD36 molecule (CD36 blood group))
- CPTP (ceramide-1-phosphate transfer protein)
- CSNK1A1 (casein kinase 1 alpha 1)
- DDX3X (DEAD-box helicase 3 X-linked)
- DHX33 (DEAH-box helicase 33)
- FAM120A (family with sequence similarity 120 member A)
- FBXL2 (F-box and leucine rich repeat protein 2)
- GBP5 (guanylate binding protein 5)
- GNAS (GNAS complex locus)
- HSPA8 (heat shock protein family A (Hsp70) member 8)
- IRGM (immunity related GTPase M)
- KCNK6 (potassium two pore domain channel subfamily K member 6)
- LAMP2 (lysosome associated membrane protein 2)
- LATS1 (large tumor suppressor kinase 1)
- LATS2 (large tumor suppressor kinase 2)
- MAPK8 (mitogen-activated protein kinase 8)
- MARCHF5 (membrane associated ring-CH-type finger 5)
- MARK4 (microtubule affinity regulating kinase 4)
- MAVS (mitochondrial antiviral signaling protein)
- MEFV (MEFV innate immunity regulator, pyrin)
- MT-RNR2 (mitochondrially encoded 16S RNA)
- MYD88 (MYD88 innate immune signal transduction adaptor)
- NEK7 (NIMA related kinase 7)
- NLRC3 (NLR family CARD domain containing 3)
- OR6A2 (olfactory receptor family 6 subfamily A member 2)
- P2RX7 (purinergic receptor P2X 7)
- PLCG2 (phospholipase C gamma 2)
- PPP2CA (protein phosphatase 2 catalytic subunit alpha)
- PRKD1 (protein kinase D1)
- PTPN22 (protein tyrosine phosphatase non-receptor type 22)
- PYDC2 (pyrin domain containing 2)
- STMP1 (short transmembrane mitochondrial protein 1)
- TLR4 (toll like receptor 4)
- TLR6 (toll like receptor 6)
- TLR9 (toll like receptor 9)
- TREM2 (triggering receptor expressed on myeloid cells 2)
- TRIM31 (tripartite motif containing 31)
- TRIM65 (tripartite motif containing 65)
- USP50 (ubiquitin specific peptidase 50)
- ZDHHC1 (zDHHC palmitoyltransferase 1)
- ZDHHC12 (zDHHC palmitoyltransferase 12)
- ZDHHC5 (zDHHC palmitoyltransferase 5)
- ZNFX1 (zinc finger NFX1-type containing 1)
